Organism: Drosophila melanogaster
Source: FlyBase phenotype annotations (phenotypic class, or the anatomical structure affected)

Genes whose perturbation gives this phenotype (9):
- aos (argos): aos<Δ7> PMID:11151298
- elB (elbow B): elB<9> PMID:11151298
- gbb (glass bottom boat): gbb<4> PMID:9636086; gbb<1> PMID:9636086
- hh (hedgehog): hh<2> PMID:11151298; hh<bar3> PMID:11151298
- net (net): net<Ch86>
- posterior-cell-blister: posterior-cell-blister<1>
- salm (spalt major): salm<unspecified> PMID:15079076
- sax (saxophone): sax<5> (somatic clone) PMID:19620392
- wx (waxy): wx<wxt>

Phenotype: second posterior wing cell
Wing cell (intervein) region bounded by L4, L5 and the posterior cross-vein (Ferris, 1950; Lindsley and Zimm, 1992).
Identifier: FBbt:00004775
Synonyms: 2nd posterior cell
Parent terms: is a posterior wing cell
